# entry into G0 (stationary phase): decreased rate

Organism: Saccharomyces cerevisiae S288C
Source: Saccharomyces Genome Database phenotype annotations

Entry of cells into the G0 or stationary phase of the mitotic cell cycle, where they enter a quiescent state.

Genes whose perturbation gives this phenotype (1):
- YOS9 (Yos9p): null, classical genetics, null mutant enters stationary phase at a slower rate than the parental strain PMID:38159116
